# Tissue Plasminogen Activator

Organism: Homo sapiens
Source: Enrichr library PhenGenI Association 2021
Set type: genes mapped to variants associated with a trait
Resource: https://www.ncbi.nlm.nih.gov/gap/phegeni

Genes (42):
- ADRB2 (adrenoceptor beta 2)
- EIF4BP3 (eukaryotic translation initiation factor 4B pseudogene 3)
- YAE1 (YAE1 maturation factor of ABCE1)
- SERPINE1 (serpin family E member 1)
- STXBP5-AS1 (STXBP5 antisense RNA 1)
- LHX8 (LIM homeobox 8)
- RPL18P1 (ribosomal protein L18 pseudogene 1)
- LOC102724766
- PRPS1L1 (phosphoribosyl pyrophosphate synthetase 1 like 1)
- TYW3 (tRNA-yW synthesizing protein 3 homolog)
- MARCHF1 (membrane associated ring-CH-type finger 1)
- PTCHD1-AS (PTCHD1 and PHEX antisense RNA)
- HDAC9 (histone deacetylase 9)
- PLAT (plasminogen activator, tissue type)
- STX2 (syntaxin 2)
- ARL6IP1P3 (ARF like GTPase 6 interacting protein 1 pseudogene 3)
- LINC00290 (long independently transcribed non-coding RNA 290)
- LINC01477 (long independently transcribed non-coding RNA 1477)
- POLB (DNA polymerase beta)
- MIR5579 (microRNA 5579)
- GLI3 (GLI family zinc finger 3)
- RNA5SP173 (RNA, 5S ribosomal pseudogene 173)
- MIR5683 (microRNA 5683)
- ATP5MC2P2 (ATP5MC2 pseudogene 2)
- NBEA (neurobeachin)
- LINC00092 (long independently transcribed non-coding RNA 92)
- SLC39A8 (solute carrier family 39 member 8)
- RNU7-88P (RNA, U7 small nuclear 88 pseudogene)
- LY86-AS1 (LY86 antisense RNA 1)
- SLC9C1 (solute carrier family 9 member C1)
- DIAPH3 (diaphanous related formin 3)
- CCDC146 (coiled-coil domain containing 146)
- NFKB1 (nuclear factor kappa B subunit 1)
- STXBP5 (syntaxin binding protein 5)
- NEGR1 (neuronal growth regulator 1)
- RNA5SP144 (RNA, 5S ribosomal pseudogene 144)
- HTR4 (5-hydroxytryptamine receptor 4)
- PRLR (prolactin receptor)
- INHBA-AS1 (INHBA antisense RNA 1)
- DIPK2A (divergent protein kinase domain 2A)
- DPP6 (dipeptidyl peptidase like 6)
- PTPRG-AS1 (PTPRG antisense RNA 1)
